16269622-Table1
Homo sapiens, Harmonizome dataset GeneSigDB Published Gene Signatures

Study: PMID:16269622
Link: http://genesigdb.org/genesigdb/signaturedetail.jsp?signatureId=16269622-Table1
Set type: PubMedID
Association: gene-PubMedID associations by PubMedID of publication reporting gene signature
Measurement: association by data aggregation

Genes (61):
- CXCL10 (C-X-C motif chemokine ligand 10)
- FOLR2 (folate receptor beta)
- NUBP1 (NUBP iron-sulfur cluster assembly factor 1, cytosolic)
- C1QA (complement C1q A chain)
- ALB (albumin)
- UCP2 (uncoupling protein 2)
- TNFRSF1B (TNF receptor superfamily member 1B)
- IFIT3 (interferon induced protein with tetratricopeptide repeats 3)
- PMP22 (peripheral myelin protein 22)
- C4B (complement C4B (Chido/Rodgers blood group))
- SPINT1 (serine peptidase inhibitor, Kunitz type 1)
- PLAUR (plasminogen activator, urokinase receptor)
- CTSB (cathepsin B)
- IL11RA (interleukin 11 receptor subunit alpha)
- GSTP1 (glutathione S-transferase pi 1)
- P2RY2 (purinergic receptor P2Y2)
- IL1B (interleukin 1 beta)
- PLTP (phospholipid transfer protein)
- SERPINH1 (serpin family H member 1)
- COL13A1 (collagen type XIII alpha 1 chain)
- CCND1 (cyclin D1)
- AXL (AXL receptor tyrosine kinase)
- CD81 (CD81 molecule)
- IGFBP4 (insulin like growth factor binding protein 4)
- CD5L (CD5 molecule like)
- TBX6 (T-box transcription factor 6)
- FABP4 (fatty acid binding protein 4)
- SDC1 (syndecan 1)
- CRABP1 (cellular retinoic acid binding protein 1)
- FCGR1A (Fc gamma receptor Ia)
- MFGE8 (milk fat globule EGF and factor V/VIII domain containing)
- TIMP1 (TIMP metallopeptidase inhibitor 1)
- HLA-DMA (major histocompatibility complex, class II, DM alpha)
- LPL (lipoprotein lipase)
- MIF (macrophage migration inhibitory factor)
- MMP12 (matrix metallopeptidase 12)
- SAA3P (serum amyloid A3, pseudogene)
- AIF1 (allograft inflammatory factor 1)
- IRF7 (interferon regulatory factor 7)
- ID3 (inhibitor of DNA binding 3)
- CTSL (cathepsin L)
- HDAC6 (histone deacetylase 6)
- SLPI (secretory leukocyte peptidase inhibitor)
- DAPK3 (death associated protein kinase 3)
- RHOB (ras homolog family member B)
- CD83 (CD83 molecule)
- FABP5 (fatty acid binding protein 5)
- LILRB4 (leukocyte immunoglobulin like receptor B4)
- TNF (tumor necrosis factor)
- SEMA4D (semaphorin 4D)
- CCL5 (C-C motif chemokine ligand 5)
- IGF2R (insulin like growth factor 2 receptor)
- LBP (lipopolysaccharide binding protein)
- RHOC (ras homolog family member C)
- C1QC (complement C1q C chain)
- CCL2 (C-C motif chemokine ligand 2)
- LST1 (leukocyte specific transcript 1)
- TGFBI (transforming growth factor beta induced)
- CCL3 (C-C motif chemokine ligand 3)
- AKAP13 (A-kinase anchoring protein 13)
- LY6E (lymphocyte antigen 6 family member E)
